Organism: Homo sapiens
Source: ChEA3 tissue library, endocrine glands
Content: genes co-expressed with the factor in samples of this tissue

Co-expressed genes (300):
ECEL1, ANKRD7, ARL4AP1, RPL30P4, RPLP0P7, AC074121.4, CTC-340A15.1, CAGE1, RPL7P24, RPL13AP25, CENPS-CORT, RP11-134E15.2, PPIAP31, AC007040.11, UBE2FP3, SMIM1, RPL5P34, RP11-357G3.1, PSMA2P3, SLC25A1P1, ACTG1P21, RP11-548H18.2, RP11-791G16.2, RP11-844P9.2, NKPD1,
MSTN, SDE2, HMGB1P9, YIPF7, EEF1A1P27, KLB, SLC8A2, RP11-114H24.4, CBX3P9, NDUFB4P11, RP11-438P9.1, RP11-524L6.2, LL0XNC01-221F2.2, RP11-316E14.2, OR13C8, HAUS1P1, RP11-708L7.7, OR7E23P, HIGD1AP18, RP11-266E8.2, HSPA8P3, RPL37P10, GNPATP, SPINK6, TRIM51,
FAM32BP, AC016700.4, RP11-429A20.2, RP11-46P12.1, RP11-244F12.1, TEX36, RP11-572M11.2, GS1-531I17.3, ZNF725P, RP11-874G11.1, PHB1P3, RP11-2C24.5, U82695.5, RPL23AP83, GYPA, AP000436.4, TMCO5B, CCT7P2, RP11-118D22.3, PCBP2P3, EIF3KP2, RP11-325E14.5, RP4-800G7.1, CTD-2384B9.1, LA16C-60G3.8,
CTU2, RP11-615J4.4, TCEAL6, RP11-692C23.1, RP5-1106E3.1, TRAPPC6B, ST6GALNAC1, RNF5P1, HMGB3P6, AC079809.2, BTF3P11, KRT8P31, RP11-829H16.5, HMGB1P41, RP11-218E15.1, TM6SF2, RP1-101G11.2, FGF20, EEF1B2P4, PTP4A1P6, RP11-745I13.1, CTD-2550O8.7, RP11-386I14.3, AC096582.9, RP1-288M22.1,
RP11-526I8.2, CNTD1, RP1-309K20.6, AL008723.1, NDUFA5P2, AC055876.1, H1-12P, RP11-296E7.1, RP11-613M5.1, RP11-666O2.4, RPL7AP38, CT55, SMIM17, RP11-472I20.6, CLK2P1, CCDC174, YWHAZP4, AC068134.10, RP11-254A17.1, RNF19A, SLC25A38P1, RP11-566K19.5, RP11-676M6.1, CYP2D8P, SNRPCP3,
ARL4A, RPL6P7, ABCC13, PRR22, BRD7P1, CISD2, RPS3AP25, SMIM45, FDPSP1, GOLM2P1, CTD-2313D3.1, GYPB, RP11-386G11.11, RP11-350E12.5, FRG1FP, ARG1, CLIC4P1, RP11-64D22.1, CT45A6, RP3-507I15.1, CD46P1, SLC17A4, RP11-42O15.2, RP11-192C21.1, RP11-76H14.2,
ZNF587P1, RP11-428F18.2, SEMG2, RAD17P1, IBA57, BTNL2, EPB42, MEIKIN, CCRL2, HCG9P5, TRIM10, MTCYBP22, TSPO2, COPS8P2, AC004019.10, RP11-47F1.1, RPL31P15, CIBAR1P1, DPPA2, RP13-130D24.1, RP11-700F16.2, CTC-287O8.1, ELOBP1, TRBV5-1, RP11-363H12.1,
GS1-542M4.3, XXBAC-B33L19.15, RHAG, PDCL2, CR1L, MORN4, PGAM1P4, RP4-592A1.2, VN1R48P, GPHA2, AC136612.1, CTC-756D1.1, DPM2, MED21, RPL12P30, FTLP15, UBA52P7, FOXN1, HIGD1AP16, HNRNPA1P41, MRRFP1, SPTA1, CA8, RP1-159M24.1, VDAC1P1,
DYNC1LI1, GAPDHP20, DMRTB1, RP1-127B20.4, CTD-3092A11.1, RP11-1018J11.1, RP11-325P15.2, KLHL34, RP11-147K6.1, AC073465.3, ATP5F1AP3, H3C4, ARIH2OS, AC019129.1, SERPINI1, RPL31P11, ADAMTS7P1, GPR22, RP11-178C3.1, NMUR1, RPLP1P6, C1QBPP2, SUDS3P1, NPM1P12, AC005086.1,
IPO8P1, RP11-173E2.1, GABARAPL2, NOL4, SOD1P3, OSBP2, RP11-1259L22.2, RPL7P5, BPGM, RP11-696L21.2, ERHP1, IMMTP1, CT47A12, MOSPD1, GIP, RPL23AP69, RP1-102E24.1, NPM1P9, TBPL1, LYPLA2P1, NIT1, CRIP3, KLK14, PPIAP25, PTGES3P3,
CTC-398G3.1, RP11-108K14.8, ESX1, SMIM5, RP11-793I11.1, RPL9P30, RPL12P28, HBM, SDCBPP3, EDA2R, HMGN2P40, DUSP7, RP11-325L12.3, RP11-22C11.1, LYL1, RP11-468E2.4, RSPH9, TMCC2, ZNF746, XRCC6P1, RP11-42D20.1, NPM1P22, AC104843.3, EFCAB8, TRIM23,
RP11-61N20.3, RP11-347H15.5, RPL12P32, RP11-402J6.3, ZNF487, CTD-2013N17.1, HNRNPCP2, HSPE1P5, WDR46, LL0XNC01-16G2.1, AP000343.1, CORT, AC091633.2, ICAM4, PDCL3P6, PHOSPHO1, PAX4, RP11-93I21.2, DUSP11, SLC22A4, LDHBP2, LINC03040, HMBS, NLRP7, AL031664.1

Transcription factor: SOX15 (SRY-box transcription factor 15)
